Organism: Danio rerio
Source: Alliance of Genome Resources disease annotations
Evidence codes: IC inferred by curator; IEA electronic annotation; TAS traceable author statement

Associated genes (9):
- dlat (dihydrolipoamide S-acetyltransferase (E2 component of pyruvate dehydrogenase complex)): implicated, IC (m631) PMID:23467562; TAS (a13) PMID:15070761 | implicated via orthology, IEA based on DLAT (Hsa)
- lias (lipoic acid synthetase): implicated via orthology, IEA based on LIAS (Hsa)
- pck2 (phosphoenolpyruvate carboxykinase 2 (mitochondrial)): implicated via orthology, IEA based on PCK2 (Hsa)
- pcxa (pyruvate carboxylase a): implicated via orthology, IEA based on pyc-1 (Cel)
- pdha1a (pyruvate dehydrogenase E1 subunit alpha 1a): implicated via orthology, IEA based on PDHA1 (Hsa)
- pdha1b (pyruvate dehydrogenase E1 subunit alpha 1b): implicated via orthology, IEA based on PDHA1 (Hsa)
- pdhb (pyruvate dehydrogenase E1 subunit beta): implicated via orthology, IEA based on PDHB (Hsa)
- pdhx (pyruvate dehydrogenase complex component X): implicated via orthology, IEA based on PDHX (Hsa)
- pdp1 (pyruvate dehydrogenase phosphatase catalytic subunit 1): implicated via orthology, IEA based on PDP1 (Hsa)

Disease: pyruvate decarboxylase deficiency
A carbohydrate metabolic disorder characterized by the buildup of lactic acid in the body and a variety of neurological problems and caused by a deficiency of one of the three enzymes in the pyruvate dehydrogenase complex.
Identifier: DOID:3649
Synonyms: ataxia with lactic acidosis; ataxia with lactic acidosis I; deficiency of pyruvic dehydrogenase; intermittent ataxia with abnormal pyruvate metabolism; intermittent ataxia with pyruvate dehydrogenase deficiency; intermittent ataxia with pyruvate dehydrogenase, or decarboxylase deficiency
Parent terms: is a carbohydrate metabolic disorder; is a mitochondrial metabolism disease; is a Pyruvate Metabolism, Inborn Errors; is a Metabolic Brain Diseases, Inborn; is a X-Linked Intellectual Developmental Disorders
